Organism: Drosophila melanogaster
Source: FlyEnrichr library GO Biological Process GeneRIF Predicted zscore
Set type: genes predicted for the term from their co-expression with genes already linked to it

Genes (12):
- pins (partner of inscuteable)
- koi (klaroid)
- sti (sticky)
- cos (costa)
- Src42A (Src oncogene at 42A)
- Brf (Brf RNA polymerase III subunit)
- Lam (Lamin)
- CycY (Cyclin Y)
- Klp61F (Kinesin-like protein at 61F)
- Git (G protein-coupled receptor kinase interacting ArfGAP)
- Ced-12 (Ced-12)
- BubR1 (Bub1-related kinase)

Gene set: regulation of cell junction assembly (GO:1901888)
